eye pigment granule organization
Sus scrofa, Gene Ontology annotations

A process that is carried out at the cellular level which results in the assembly, arrangement of constituent parts, or disassembly of intracellular pigment storage granules in the eye.

Identifier: GO:0008057
Synonyms: eye pigment granule organisation
Parent terms: is a pigment granule organization
Aspect: biological process
Evidence codes: IBA biological aspect of ancestor

Genes annotated directly (1):
- BLOC1S4 (biogenesis of lysosomal organelles complex 1 subunit 4): involved in, IBA
